Organism: Homo sapiens
Source: Harmonizome dataset Reactome Pathways 2024
Set type: pathway
Association: protein-pathway associations from curated pathways
Measurement: association by literature curation

Genes (7):
SLC12A3 SLC12A2 SLC12A4 SLC12A7 SLC12A1 SLC12A5 SLC12A6

Gene set: Cation-coupled Chloride cotransporters
Link: https://reactome.org/PathwayBrowser/#/R-HSA-426117
